# ERK/MAPK Canonical Signaling

Organism: Homo sapiens
Source: Enrichr library Elsevier Pathway Collection
Set type: genes taking part in a curated pathway
Resource: http://www.transgene.ru/disease-pathways/

Genes (47):
RAF1 GRB2 VAV1 RAPGEF3 MAPK1 MAP3K1 NCK1 FOXO3 ITPR1 MAPK3 GAB1 PTK2 CEBPB PAK1 RAP1A MKNK1 ATF1 EGFR LAMTOR3 BRAF RALBP1 DUSP1 PDGFRB MKNK2 CREB1
FGFR1 FOS CDC25C RAC1 SPHK1 LAMTOR1 NTRK1 MAPKAPK2 ARAF LAMTOR2 SHC1 SPRED1 RALGDS KSR1 MAP2K2 TP53 JUN BRAP VAV2 CDC42 SRC MAP2K1
